MP_ENLARGED_PANCREATIC_ISLETS
Mus musculus, MSigDB 2026.2.Mm, Mammalian Phenotype Ontology

increase in the size of the clusters of hormone-producing cells that are scattered throughout the pancreas

Exact source: MP:0009171

Members (47):
- Agpat2 (1-acylglycerol-3-phosphate O-acyltransferase 2)
- Akt2 (Akt serine/threonine kinase 2)
- Aldh1b1 (aldehyde dehydrogenase 1 family, member B1)
- Alms1 (ALMS1, centrosome and basal body associated)
- Anxa7 (annexin A7)
- Atxn2 (ataxin 2)
- Bmal1 (basic helix-loop-helix ARNT like 1)
- Brd2 (bromodomain containing 2)
- Ccdc80 (coiled-coil domain containing 80)
- Cpe (carboxypeptidase E)
- Ctf1 (cardiotrophin 1)
- Ehd4 (EH-domain containing 4)
- Esr2 (estrogen receptor 2 (beta))
- Ffar4 (free fatty acid receptor 4)
- Fstl3 (follistatin-like 3)
- Gcgr (glucagon receptor)
- Gdf11 (growth differentiation factor 11)
- Gm26330 (predicted gene, 26330)
- Invs (inversin)
- Kmt2b (lysine (K)-specific methyltransferase 2B)
- Lep (leptin)
- Lepr (leptin receptor)
- Lipe (lipase E, hormone sensitive type)
- Lztfl1 (leucine zipper transcription factor-like 1)
- Men1 (multiple endocrine neoplasia 1)
- Mpv17l (Mpv17 transgene, kidney disease mutant-like)
- Oprm1 (opioid receptor, mu 1)
- Pax2 (paired box 2)
- Pcsk2 (proprotein convertase subtilisin/kexin type 2)
- Pdpk1 (3-phosphoinositide dependent protein kinase 1)
- Pgr (progesterone receptor)
- Pik3cb (phosphatidylinositol-4,5-bisphosphate 3-kinase catalytic subunit beta)
- Pik3r1 (phosphoinositide-3-kinase regulatory subunit 1)
- Pparg (peroxisome proliferator activated receptor gamma)
- Prss3b (serine protease 3B)
- Rapgef3 (Rap guanine nucleotide exchange factor (GEF) 3)
- Rims2 (regulating synaptic membrane exocytosis 2)
- Scg5 (secretogranin V)
- Sh2b1 (SH2B adaptor protein 1)
- Slc2a4 (solute carrier family 2 (facilitated glucose transporter), member 4)
- Socs7 (suppressor of cytokine signaling 7)
- Sox9 (SRY (sex determining region Y)-box 9)
- Thbs1 (thrombospondin 1)
- Tnk1 (tyrosine kinase, non-receptor, 1)
- Top3b (topoisomerase (DNA) III beta)
- Tub (TUB bipartite transcription factor)
- Wdr13 (WD repeat domain 13)
